# viral genome replication

Organism: Gallus gallus
Source: Gene Ontology annotations
Aspect: biological process
Evidence codes: IEA electronic annotation

Any process involved directly in viral genome replication, including viral nucleotide metabolism.

Genes annotated directly (2):
- GAS6 (growth arrest specific 6): involved in, IEA
- GRK2 (G protein-coupled receptor kinase 2): involved in, IEA

Further genes annotated to more specific terms (1):
- PCBP2 (poly(rC) binding protein 2)

Identifier: GO:0019079
Parent terms: is a viral process; part of viral life cycle
Child terms with annotated genes: viral RNA genome replication (1)
